# abnormal ventral tail fin morphology

Organism: Xenopus laevis
Source: Xenbase phenotype annotations

Any unspecified morphological anomaly of the ventral tail fin, such as, for example, abnormal shape or colour.

Genes whose perturbation gives this phenotype (4):
- bmpr1a.L (bone morphogenetic protein receptor type 1A L homeolog): morpholino injection PMID:26780949
- bmpr1a.S (bone morphogenetic protein receptor type 1A S homeolog): morpholino injection PMID:26780949
- bmpr1b.L (bone morphogenetic protein receptor type 1B L homeolog): morpholino injection PMID:26780949
- bmpr1b.S (bone morphogenetic protein receptor type 1B S homeolog): morpholino injection PMID:26780949

Identifier: XPO:0102085
Synonyms: abnormal morphology of ventral tail fin
